# SP110 (SP110 nuclear body protein)

Organism: Homo sapiens
Source: ChEA3 tissue library, ovary
Content: genes co-expressed with the factor in samples of this tissue

Co-expressed genes (300):
CASP1, B2M, IRF9, PSMB9, PIAS1, SLC31A2, ING3, C1orf162, NMI, AIF1, FCGR1A, PSMB8, CARD16, GBP2, SAMSN1, HCST, C6orf62, IFIT3, ELF1, GLUL, PAN3, PLEK, IL2RG, FCER1G, MAP3K8,
BLNK, PSME2, IFI30, TOB1, RAP2B, USP4, CD69, AGR3, BCL2A1, IFI27, OASL, IFITM2, LNX1, CTSS, MAK, ALOX5AP, HLA-DMA, HLA-E, GIMAP4, B3GNT7, NRBF2, LCP1, NAMPTP1, DHRS3, CD53,
APOOL, SELL, YPEL5, VAMP5, IFIT2, MPZL3, CCL4L2, IFITM3, C5AR1, UBE2L6, DCP1A, SLC39A11, LY96, TAX1BP1, ISG20, MS4A4A, XXBAC-BPG248L24.12, CHP1, IFITM1, VSIG4, COQ10B, PLSCR1, PLAUR, CD74, FOXP1,
PHACTR1, BROX, LMBRD1, KLF10, DHRS9, PPP3CA, APOBEC3A, USP18, GALM, KLHL31, RP11-16E23.4, OAS2, CCRL2, AD000671.6, TMBIM4, MTPAP, LAP3, GCA, PTPRE, IL1RN, H3-3B, GPR183, IRF1, LAPTM4A, ENPP2,
TM6SF1, TMEM60, CNDP2, IL10, CCL3L3, ZMYM5, EAF2, TRAV9-2, PRDM1, SERPING1, SELENOK, FAM81B, BTN3A3, DAZAP2, CD38, RNLS, TMEM59, ACVR2A, DNALI1, CLEC2B, EVI2B, ARID5B, OSTF1, CAPSL, TRAV29DV5,
FCGR1CP, LAMP2, SNX27, PMAIP1, SPCS2, PSME1, PPIL4, CD14, NUDT19, GPNMB, LY86, CPVL, ZNF267, RP11-544M22.13, RP11-288G3.3, TREM1, AOAH, SDCBP, CYRIA, MX1, ANKRA2, NGDN, ZNF474, IGSF6, OR52K3P,
DAPP1, CCL3, GABARAP, IFIH1, VNN2, IRAG2, GBP1, TMIGD3, CD83, ENPP5, MAPK1IP1L, BCL10, SNX2, GZMK, APOL3, RP11-234B24.6, HIBCH, PSME2P2, CCL20, DUSP10, MTIF3, RNASEK-C17orf49, OSCP1, VAMP8, EPSTI1,
LSM3P2, PDCD10, OAS1, SAT1, TMEM35B, CDC26, NDUFB2, FTLP17, MXD1, RP11-1035H13.3, RP11-638I2.10, RBM48, RP11-468E2.4, LAPTM5, RP11-320P11.1, DAAM1, PRDM2, ZNF165, TLR3, PARD6B, PER2, RPL21P33, SP140L, PLPP5, RSPH4A,
CYP39A1, CTC-454I21.3, RGS1, CXCL8, RNASE1, ABRACL, UBE2B, TRAF6, HDAC9, PTEN, RUBCN, MYD88, S100A8, METTL18, IQCK, FAAH2, CCL4, C14orf39, CFI, MEIKIN, TMEM144, CD86, MGST2, RSAD2, S1PR2,
SERPINB9, PLAAT2, MPPE1, CBLL1, ZBTB43, CCDC181, RRAGB, HMGCL, CRYBB1, PLAAT4, NCOA7, GLOD5, S100A11, EFNA5, SLC29A3, LIPK, PLA2G2A, NKX3-1, RHBDD1, CYSTM1, PTPRC, PPIAP2, HLA-DPB1, AQP9, SOX4,
CIMAP3, IFI35, IL1R2, TMEM254, SGPL1, DEPP1, MORN5, NME5, TRAFD1, IAH1, CCDC126, TCEAL1, UCP2, LRRFIP1, TMEM242, ELF3, TRGV10, TASL, FTL, HSPE1-MOB4, GPBP1, NDUFC1, DNAJA1, RNASE6, CRTAM,
ARL6IP5, COX7A1, CCL3L1, CLEC4A, HMGN2P4, CCL5, P2RY13, FRMD4B, DYNLT5, TLR4, FAM76A, TCN2, ADA2, RP11-762I7.5, PSENEN, CFAP95, FABP3, RAB3D, RAMAC, SUSD6, RP11-500M8.7, CNOT4, TRAV8-6, MEF2C, CST7
